Organism: Drosophila melanogaster
Source: Alliance of Genome Resources disease annotations
Evidence codes: IEA electronic annotation

Associated genes (2):
- Ect3 (Ectoderm-expressed 3): implicated via orthology, IEA based on GLB1 (Hsa)
- Gal (beta galactosidase): implicated via orthology, IEA based on GLB1 (Hsa)

Disease: mucopolysaccharidosis type IVB
A mucopolysaccharidosis IV characterized by skeletal dysplasia, corneal clouding, and increased urinary keratan sulfate excretion that has material basis in homozygous or compound heterozygous mutation in the GLB1 gene on chromosome 3p22.3.
Identifier: DOID:0111392
Synonyms: beta-D-galactosidase deficiency; Morquio's disease Type B; Morquio disease B; Morquio disease type B; Morquio syndrome B; Morquio Syndrome, Type B
Parent terms: is a autosomal recessive disease; is a mucopolysaccharidosis IV
